Organism: Homo sapiens
Source: Harmonizome dataset TargetScan Predicted Nonconserved microRNA Targets
Set type: microRNA
Association: target gene-microRNA associations predicted using nonconserved miRNA seed sequences
Measurement: association by computational motif search

Genes (65):
LACTB2, GALNT14, PARK7, VASH1, RNF41, ARMH4, HNRNPUL1, PLPP7, PHKG2, KIT, SYP, FBXO32, TMEM143, TRPM4, RAD9A, DDX11, HOXA10, CSDE1, TNFAIP2, MED1, OTUD4, TMEM43, PDIK1L, KNDC1, RBAK,
ZNF532, CT62, TEX19, TRIB1, MTMR12, ARRB2, CEP131, ASB7, TMTC4, NOD2, HNMT, XRN1, MTM1, GSKIP, REXO4, SLC39A14, M6PR, FEM1A, RAB29, GEM, NKIRAS1, LRRC32, CBX7, INPP5A, PDE6B,
ANGEL1, RNF8, GPBAR1, OR2C3, POLI, JAG1, CELSR1, CLEC2A, JOSD1, MYCT1, NBR1, SREK1IP1, MAGI3, NACC2, HAS2

Set: hsa-miR-4485
Link: http://www.targetscan.org/cgi-bin/targetscan/vert_70/targetscan.cgi?mirg=hsa-miR-4485
